Organism: Homo sapiens
Source: DisGeNET, all sources
Class: Disease or Syndrome

Score 0.3 or more (4):
- GBA1 (glucosylceramidase beta 1)
- CHIT1 (chitinase 1)
- SNCA (synuclein alpha)
- ACE (angiotensin I converting enzyme)

Score 0.1 to 0.3 (3):
- CLN8 (CLN8 transmembrane ER and ERGIC protein)
- GBA1LP (glucosylceramidase beta 1 like, pseudogene)
- PSAP (prosaposin)

Score below 0.1, mostly text-mined (136):
- UGCG (UDP-glucose ceramide glucosyltransferase)
- SCARB2 (scavenger receptor class B member 2)
- GBA2 (glucosylceramidase beta 2)
- GRN (granulin precursor)
- CHI3L1 (chitinase 3 like 1)
- CTNNB1 (catenin beta 1)
- IL6 (interleukin 6)
- VDR (vitamin D receptor)
- C5 (complement C5)
- C5AR1 (complement C5a receptor 1)
- CD1D (CD1d molecule)
- ELF3 (E74 like ETS transcription factor 3)
- GLB1 (galactosidase beta 1)
- HEXA (hexosaminidase subunit alpha)
- SMPD1 (sphingomyelin phosphodiesterase 1)
- TNF (tumor necrosis factor)
- TFEB (transcription factor EB)
- GPNMB (glycoprotein nmb)
- OGA (O-GlcNAcase)
- GBA3 (glucosylceramidase beta 3 (gene/pseudogene))
- ANGPT1 (angiopoietin 1)
- APCS (amyloid P component, serum)
- ARSA (arylsulfatase A)
- ASPA (aspartoacylase)
- ATR (ATR checkpoint kinase)
- BGLAP (bone gamma-carboxyglutamate protein)
- BTF3P11 (basic transcription factor 3 pseudogene 11)
- CAMP (cathelicidin antimicrobial peptide)
- CD14 (CD14 molecule)
- CD34 (CD34 molecule)
- CD63 (CD63 molecule)
- CFTR (CF transmembrane conductance regulator)
- CCR4 (C-C motif chemokine receptor 4)
- CCR5 (C-C motif chemokine receptor 5)
- CRK (CRK proto-oncogene, adaptor protein)
- MAPK14 (mitogen-activated protein kinase 14)
- CTSB (cathepsin B)
- CTSD (cathepsin D)
- CTSK (cathepsin K)
- CTSS (cathepsin S)
- DVL1 (dishevelled segment polarity protein 1)
- EPO (erythropoietin)
- F2R (coagulation factor II thrombin receptor)
- F9 (coagulation factor IX)
- FCGR3A (Fc gamma receptor IIIa)
- FCGR3B (Fc gamma receptor IIIb)
- GALC (galactosylceramidase)
- GC (GC vitamin D binding protein)
- GEM (GTP binding protein overexpressed in skeletal muscle)
- GJB2 (gap junction protein beta 2)
- GLA (galactosidase alpha)
- HFE (homeostatic iron regulator)
- AGFG1 (ArfGAP with FG repeats 1)
- HSPA4 (heat shock protein family A (Hsp70) member 4)
- HSPB1 (heat shock protein family B (small) member 1)
- HSPB2 (heat shock protein family B (small) member 2)
- HSP90AA1 (heat shock protein 90 alpha family class A member 1)
- IDUA (alpha-L-iduronidase)
- IGH (immunoglobulin heavy locus)
- IGHG3 (immunoglobulin heavy constant gamma 3 (G3m marker))
- IL2RA (interleukin 2 receptor subunit alpha)
- IRF6 (interferon regulatory factor 6)
- ISG20 (interferon stimulated exonuclease gene 20)
- ISLR (immunoglobulin superfamily containing leucine rich repeat)
- KIR3DL1 (killer cell immunoglobulin like receptor, three Ig domains and long cytoplasmic tail 1)
- LAMP1 (lysosome associated membrane protein 1)
- LEP (leptin)
- LSAMP (limbic system associated membrane protein)
- SH2D1A (SH2 domain containing 1A)
- MAN1A1 (mannosidase alpha class 1A member 1)
- MTHFR (methylenetetrahydrofolate reductase)
- MTX1 (metaxin 1)
- NPC1 (NPC intracellular cholesterol transporter 1)
- TNFRSF11B (TNF receptor superfamily member 11b)
- PRKN (parkin RBR E3 ubiquitin protein ligase)
- PKLR (pyruvate kinase L/R)
- PPT1 (palmitoyl-protein thioesterase 1)
- MAPK1 (mitogen-activated protein kinase 1)
- PSEN1 (presenilin 1)
- RNASE1 (ribonuclease A family member 1, pancreatic)
- RPS27 (ribosomal protein S27)
- CCL2 (C-C motif chemokine ligand 2)
- CCL3 (C-C motif chemokine ligand 3)
- CCL18 (C-C motif chemokine ligand 18)
- SI (sucrase-isomaltase)
- SLC25A1 (solute carrier family 25 member 1)
- SPP1 (secreted phosphoprotein 1)
- TCP1 (t-complex 1)
- THBS3 (thrombospondin 3)
- TTK (TTK protein kinase)
- UGT1A (UDP glucuronosyltransferase family 1 member A complex locus)
- VEGFA (vascular endothelial growth factor A)
- CXCR4 (C-X-C motif chemokine receptor 4)
- AIMP2 (aminoacyl tRNA synthetase complex interacting multifunctional protein 2)
- RIPK1 (receptor interacting serine/threonine kinase 1)
- NR1I2 (nuclear receptor subfamily 1 group I member 2)
- MGAM (maltase-glucoamylase)
- HSPB3 (heat shock protein family B (small) member 3)
- GRAP2 (GRB2 related adaptor protein 2)
- GDF15 (growth differentiation factor 15)
- DCAF1 (DDB1 and CUL4 associated factor 1)
- HDAC9 (histone deacetylase 9)
- HAX1 (HCLS1 associated protein X-1)
- AHSA1 (activator of HSP90 ATPase activity 1)
- NES (nestin)
- RIPK3 (receptor interacting serine/threonine kinase 3)
- MPRIP (myosin phosphatase Rho interacting protein)
- ATP13A2 (ATPase cation transporting 13A2)
- RNF19A (ring finger protein 19A, RBR E3 ubiquitin protein ligase)
- POLDIP2 (DNA polymerase delta interacting protein 2)
- FGF21 (fibroblast growth factor 21)
- LAMP3 (lysosome associated membrane protein 3)
- FOXP3 (forkhead box P3)
- DNAJB11 (DnaJ heat shock protein family (Hsp40) member B11)
- INPP5K (inositol polyphosphate-5-phosphatase K)
- UGT1A10 (UDP glucuronosyltransferase family 1 member A10)
- UGT1A8 (UDP glucuronosyltransferase family 1 member A8)
- UGT1A7 (UDP glucuronosyltransferase family 1 member A7)
- UGT1A6 (UDP glucuronosyltransferase family 1 member A6)
- UGT1A5 (UDP glucuronosyltransferase family 1 member A5)
- UGT1A9 (UDP glucuronosyltransferase family 1 member A9)
- UGT1A4 (UDP glucuronosyltransferase family 1 member A4)
- UGT1A1 (UDP glucuronosyltransferase family 1 member A1)
- UGT1A3 (UDP glucuronosyltransferase family 1 member A3)
- HAMP (hepcidin antimicrobial peptide)
- PINK1 (PTEN induced kinase 1)
- SLC52A2 (solute carrier family 52 member 2)
- MUL1 (mitochondrial E3 ubiquitin protein ligase 1)
- ITCH (itchy E3 ubiquitin protein ligase)
- RPAIN (RPA interacting protein)
- PWAR1 (Prader Willi/Angelman region RNA 1)
- CBLL2 (Cbl proto-oncogene like 2)
- MPEG1 (macrophage expressed 1)
- MIR155 (microRNA 155)
- PLF (Pulmonary function)
- APELA (apelin receptor early endogenous ligand)

Disease: Gaucher Disease
UMLS: C0017205
